# FOXG1 (forkhead box G1)

Organism: Homo sapiens
Source: ChEA3 tissue library, fibroblast
Content: genes co-expressed with the factor in samples of this tissue

Co-expressed genes (300):
MAGEC2, DMBT1, MAGEA12, CSAG1, VENTXP5, RP11-655G22.2, TMPRSS15, MAGEA3, PAGE2, KIR2DL3, RP11-669M2.2, CSAG4, CDH9, RXFP2, MCIDAS, SIGLEC22P, MS4A6E, TEX13A, AL589743.1, RP11-545J16.1, ARL14EPL, MAGEA2, OR2T32P, CLK3P2, RP11-697E23.1,
SLCO1B3, OR2T33, OR2T8, RTP3, ARB2BP, CT47A11, OR6F1, RYR1, MAGEA6, ANLN, RP11-481L19.2, PAGE1, RAC1P9, IGKV1OR-2, MAGEA2B, RAD23BP3, KIR2DL4, DDX11, CSAG3, UCN3, RAP1GAP2, BNC1, KLF15, RP11-638L3.4, CYCSP6,
OR7E148P, ERLIN2, GAD2, AC092638.2, RP11-329N22.2, RBBP8P1, RP11-350E12.5, SNAPC1, MSTN, KRTAP4-16, KRT81, RP5-928E24.4, AICDA, CTD-2318O12.1, FBP2, IFNL3P1, RP11-125O5.2, GDF7, RP11-551L14.7, FOXI2, TEX13B, MS4A4A, KRT80, CSPG5, EPHA5,
NSD2, CRB1, STAR, TOP2A, RP11-566K19.11, CHTF18, ZP4, DQX1, WI2-2118C23.2, NTNG2, IGHV1OR15-6, WWC1, LMOD2, ADAMTS18, MAFA, KLRK1, PAGE5, GAN, TMEM123, EMCN, OVOL3, OR14K1, RP11-5A19.5, C7orf57, PTPRJ,
RP1-296G17.3, MAGEB2, ARK2C, TBR1, AMH, AC016717.1, IL31RA, ERBIN, ANKRD34A, RIPPLY3, TSPAN32, FAM110D, OR2L13, SUZ12, AFMID, BRIP1, AC004019.10, DCAF8L1, NUTM2G, PM20D2, DGAT2, MICAL3, AFF2, CPSF7, SLCO1B1,
ADPRHL1, KDM3B, FMNL1, RP1-131F15.2, TECTB, PSD4, FANCD2, ZNF688, HS3ST4, FANCI, PAX2, NOVA1, MCM4, RP5-964H19.2, SBK3, MIR9-1HG, AKR1C8, CPT1B, SLITRK2, RP11-51E20.1, RP11-558F24.2, DUTP4, AC110754.3, IRGC, IGKV3OR22-2,
CBX1P5, CENPUP2, OR4K5, AC115115.4, SLC29A4P1, GOLGA2P6, RPL6P21, CST8, PROCA1, MEP1AP4, BOD1L2, ABHD17AP6, PGLYRP2, RECQL4, DMRTB1, RPL23AP22, DNER, EPO, RAB26, KLF8P1, VWA5B2, KYNUP3, SLC25A5P9, HDC, SF3B3,
FANCG, ADRB1, TROAP, RP11-959F10.5, ICOS, PGAM1P11, FCGR3B, ALX1, AC073135.3, LMX1A, DDX53, AF165138.7, ZNF705D, PPIF, IPO8, RP11-527L4.9, RTEL1P1, CTB-60B18.17, BRINP3, LCE1B, MPO, HSPA8, SFTPC, ARHGAP30, PRKDC,
PRR9, SERPINB4, AC140725.8, MFNG, FOXB1, PPP1R9A, AC006987.6, FBF1, CRISP3, PPIAL4G, CDCA5, GPT, SPRR2E, RP11-69H7.2, SHISA9, MRPL49P2, CTD-2062F14.2, KB-1980E6.2, ATP8A2, ADCYAP1R1, RP11-252A24.2, ATP13A3, FAM197Y9, RPS6P21, ADAM20P1,
MNX1, CTNNAL1, ONECUT2, RND1, CCDC78, NDC1, GFRA3, CD180, OR8B5P, UCP3, CADM4, CCDC85C, FGF2, GABRA3, MOBP, CDH24, LILRA5, PPME1, NCAPD2, ENTPD8, CDK2, ASGR1, RP11-766F14.2, DCAF8L2, SLC12A5,
FEN1, HNRNPDLP1, CCDC170, SSRP1, LMNB1, NUP155, PROSER3, NETO1, ARSI, POLD1, THAP12, TACC3, ETV3, TMPO, WDR62, ARHGEF17, PCDHB17P, XPO1, PCBD2, JAKMIP2, SLCO1B7, AC008686.1, POLE, EVI2A, NUP153,
RPL37AP1, KLC2, WWP2, KPNB1, RPL29P2, GRIA4, SUPT16H, STOX1, SMC2, PLCB4, RP11-22B23.1, IRF4, NEMP1, PLAC8, SACK1H, DNAJB5P1, MAS1, SCLY, DLX3, RP1, AC004386.4, AQR, UBA2, EIF4A1, TNFRSF11A
